# dna recombination

Organism: Homo sapiens
Source: Harmonizome dataset GO Biological Process Annotations 2015
Set type: biological process

Any process in which a new genotype is formed by reassortment of genes resulting in gene combinations different from those that were present in the parents. In eukaryotes genetic recombination can occur by chromosome assortment, intrachromosomal recombination, or nonreciprocal interchromosomal recombination. Intrachromosomal recombination occurs by crossing over. In bacteria it may occur by genetic transformation, conjugation, transduction, or F-duction. (Gene Ontology, GO_0006310)

Genes (192):
SLC50A1, PSMC3IP, TEX11, AP5Z1, RNF8, INO80D, NSMCE4A, TRIP13, MCRS1, LIG3, NSMCE1, POLD1, NSMCE3, ERCC1, POLA1, MRE11, RBBP8, WRN, PMS2, HUS1, RAD54L, TREX1, PRIM1, NABP1, POLM,
YY1, MLH1, TFPT, SUPV3L1, POLD3, EXOSC3, POLE2, KIN, POLD2, NBN, NSMCE2, RAG2, RAD54B, SEM1, RAD51AP1, RBPJ, INO80B, MSH2, RNF168, TCF7, RAD50, FAN1, RECQL5, AP5S1, RAD52,
TEP1, NHEJ1, CCNB1IP1, RAD21L1, HMGB3, DMC1, PCNA, XRCC3, THAP9, SMC5, KLHDC3, RFC4, STRA8, MSH4, MDC1, SETMAR, ENDOG, LIG4, ZSWIM7, CD40LG, REC114, RAD51D, RFC2, EXOSC6, MSH3,
TOP2A, RHNO1, LIG1, RPA4, EXO1, KASH5, MCM9, DCAF1, HELQ, UBE2N, UNG, GEN1, EID3, SYCP1, BATF, POLE, UCHL5, SWSAP1, POLN, SMC6, BCL11B, RNF212, MEI4, CDC7, BRCA2,
XRCC4, RFC1, MORF4L1, RECQL, CHTF18, ATRX, EME2, MTOR, MLH3, ACTR5, RFC5, AICDA, TOP2B, ATM, SPO11, RPA1, APEX2, HMGB2, SLX4, PRIM2, BRCA1, INO80E, RAD51, POLA2, MCM8,
LEF1, NCOA6, PSMD14, SYCE3, SFR1, RFC3, MSH6, RUVBL2, NONO, XRCC6, PRDM9, RPA3, POLD4, NFRKB, RECQL4, SPIDR, RAD51C, HSPD1, ERCC4, PAXIP1, VRTN, HUS1B, SFPQ, WDR48, SWI5,
PALB2, SWAP70, BLM, INO80C, EME1, ZFYVE26, INO80, TSN, MSH5, ACTL6A, SMG1, RAG1, SETX, ACTR8, H2AX, RAD21, TONSL, MEIOB, MUS81, IGHMBP2, RPAIN, FEN1, REC8, TP53BP1, MMS22L,
ATR, XRCC2, DNA2, RUVBL1, HMGB1, NABP2, PRKDC, RDM1, DCLRE1C, TCF3, APEX1, PIF1, RAD51B, RPA2, MND1, XRCC5, CDC45

Link: http://amigo.geneontology.org/amigo/term/GO:0006310
